Transcription factor: ZNF143 (zinc finger protein 143) (part 1 of 5)
Species: Homo sapiens
Database: UniBind robust binding sites
Method: ChIP-seq peaks with a well-placed motif match, within 1000 bases of a transcription start site; from most of the collection's experiments

Genes with a site, most supported first (14170):
AURKAIP1, CEP104, DFFB, PHF13, KLHL21, DFFA, PEX14, RNU5E-1, AL021155.5, RNU5E-4P, TMEM51-AS2, DNAJC16, USP48, HMGCL, PNRC2, STMN1, MIR3917, PAFAH2, WDTC1, ENSG00000224311, PPP1R8, ENSG00000286433, PHACTR4, RCC1, SNHG3,
YTHDF2, ENSG00000289291, PUM1, TXLNA, ZSCAN20, ZMYM6, ZMYM1, ENSG00000271741, TRAPPC3, THRAP3, LSM10, SNIP1, AIRIM, INPP5B, EXO5, ENSG00000238287, ZNF691, ZNF691-DT, RNF220, RNU5F-1, RNU5D-1, KIF2C, MMACHC, CCDC163, COA7,
NDC1, MRPL37, CYB5R5, SERBP1, SRSF11, AL353771.1, MTF2, FNBP1L, RNPC3, RNPC3-DT, PRMT6, AL356488.2, SCARNA2, ST7L, CAPZA1, CSDE1, PHGDH, ZNF697, BOLA1, PRUNE1, MINDY1, LYSMD1, ENSG00000163156, PSMD4, SNX27,
SNAPIN, CRTC2, DPM3, TRIM46, KRTCAP2, SSR2, LOC105371729, LAMTOR2, UBQLN4, LMNA, MEX3A, MRPL24, PRCC, FIRRM, METTL18, SUCO, TOR1AIP2, EDEM3, SWT1, TRMT1L, RO60, UCHL5, ZNF281, SNRPE, DSTYK,
RAB29, AC119673.1, RNU5A-8P, NEK2, NEK2-DT, NSL1, TATDN3, ANGEL2, RNU4-57P, CNIH4, ARF1, TTC13, ARV1, LINC01132, ARID4B, GGPS1, TBCE, ERO1B, MTR, FH, ADSS2, DESI2, AHCTF1, CDNF, HSPA14,
MSANTD7, SKIDA1, AL358780.1, ABI1, ACBD5, SVIL-AS1, LOC105376473, ZNF25, ZNF25-DT, ZNF37A, ENSG00000283930, ZNF37BP, ZNF239, ZNF485, CAP1P2, ZFAND4, ZWINT, LOC124902546, TFAM, ADO, AL133551.1, DNAJB12, NUDT13, MRPS16, ENSG00000227540,
CHCHD1, ENSG00000288823, ZSWIM8, TMEM254, ENSG00000230091, ATAD1, CFL1P1, KIF20B, AL157400.3, RPP30, TNKS2, TNKS2-DT, CPEB3, MARCHF5, KIF11, ARHGAP19, ARHGAP19-SLIT1, ZDHHC16, EXOSC1, MMS19, SLF2, AL138762.1, BTRC, ARMH3, PPRC1,
PSD, FBXL15, BORCS7, ENSG00000270316, AL358790.1, TRUB1, TIAL1, PLEKHA1, BUB3, LHPP, ABRAXAS2, RIC8A, MIR6743, SIRT3, PSMD13, PTDSS2, CEND1, RPLP2, C11orf58, RPS13, CCDC34, IFTAP, RAG2, AC068205.2, PSMC3,
SELENOH, ENSG00000254732, LPXN, ZFP91, ENSG00000255073, PRPF19, ENSG00000257052, TKFC, DDB1, TMEM138, CYB561A3, ATL3, ENSG00000289058, MEN1, PPP2R5B, ENSG00000289883, RNASEH2C, SART1, SF3B2, BRMS1, MRPL11, AP001885.2, RPS6KB2, NDUFV1, NDUFV1-DT,
LTO1, RNF121, XNDC1N, XNDC1N-ZNF705EP-ALG1L9P, ARAP1, STARD10, FAM168A, PLEKHB1, DNAJB13, C2CD3, PPME1, SPCS2, XRRA1, EMSY, EMSY-DT, USP35, KCTD21, RAB30, RAB30-DT, CCDC90B, ENSG00000255234, DLG2, TMEM126B, HIKESHI, CEP295,
CWC15, KDM4D, ALKBH8, ZW10, USP28, REXO2, CEP164, AP000892.1, BCL9L, EI24, SNX19, CCDC77, WNK1, RAD52, FKBP4, ITFG2-AS1, AKAP3, NDUFA9, ENSG00000255639, CREBL2, MIR613, DDX47, CMAS, ETFBKMT, DNM1L,
YARS2, AC087588.3, ALG10, ALG10B, SCAF11, ENSG00000289046, RPAP3, ENSG00000257433, DDX23, KMT2D, CSRNP2, ESPL1, CALCOCO1, SMUG1, RPS26, AC034102.3, PA2G4, ZC3H10, MYL6B, ENSG00000144785, CNPY2, PAN2, PTGES3, SHMT2, AC137834.2,
ARHGAP9, MARS1, USP15, MIR6125, XPOT, LLPH, LLPH-DT, CAND1, CNOT2, PRANCR, KRR1, ZDHHC17, RLIG1, TMTC3, CEP290, MRPL42, VEZT, FGD6, METAP2, LTA4H, WASHC3, HSP90B1, TTC41P, MIR3652, HCFC2,
GLT8D2, ALDH1L2, WASHC4, RIC8B, ENSG00000257545, FAM222A, PPTC7, TCTN1, RNU4-1, SIRT4, DYNLL1, SRSF9, RNF10, LOC128071547, C12orf43, ZCCHC8, AC127002.2, SBNO1, SBNO1-AS1, MIR8072, AC073593.2, ZNF605, LOC124903064, ZNF26, ZNF84,
ZNF84-DT, ZNF140, ZNF891, ZNF10, ENSG00000256825, ZNF268, CPAP, NUP58, AL590787.1, CDK8, PAN3, ENSG00000261485, KATNAL1, HSPH1, N4BP2L2, KBTBD6, KBTBD6-DT, KBTBD7, MTRF1, ESD, KPNA3, AL136301.1, ENSG00000176124, DLEU2, ENSG00000275559,
ENSG00000276089, RBM26, RBM26-AS1, TEX30, ARGLU1, ENSG00000272274, NAXD, NAXD-AS1, TUBGCP3, PARP2, AL355075.4, RPPH1, PRMT5, PRMT5-DT, ACIN1, THTPA, RNU6-7, AL161665.2, RNU6-8, BRMS1L, AL162311.3, RPS29, RN7SL1, DNAAF2, SAV1,
ENSG00000289866, PSMC6, CNIH1, PSMA3, WDR89, LOC105370532, FNTB, RAD51B, ADAM21, SYNJ2BP, SYNJ2BP-COX16, ZFYVE1, RIOX1, DNAL1, LINC02288, POMT2, GSTZ1, AHSA1, VIPAS39, SNW1, SLIRP-OT1, ADCK1, CEP128, SEL1L, NRDE2,
DGLUCY, TRIP11, LGMN, GLRX5, SNHG10, PAPOLA, ENSG00000260806, VRK1, EIF5, ENSG00000291313, ATP5MJ, BUB1B, RAD51, RAD51-AS1, DNAJC17, ZFYVE19, LOC105370791, GALK2, COPS2, ENSG00000259467, GABPB1, ENSG00000244879, GABPB1-IT1, TMOD3, ARPP19,
SNX1, CIAO2A, CLPX, RNU5A-1, RNU5B-1, RNU6-1, UBL7, UBL7-DT, MPI, PPCDC, ENSG00000260483, HMG20A, PEAK1, ZSCAN2, ENSG00000176700, ENSG00000291159, MRPS11, MRPL46, ENSG00000260123, AP3S2, ZNF774, SNRPA1, SNRPA1-DT, LUC7L, JMJD8,
UQCC4, CLCN7, NDUFB10, KCTD5, ENSG00000279901, SRRM2-AS1, SRRM2, HCFC1R1, THOC6, LINC00921, ENSG00000290183, ZNF263, ZNF174, ZSCAN32, UBALD1, MGRN1, DNAAF8, ANKS3, UBN1, GLYR1, ENSG00000140650, TMEM186, CLEC16A, GSPT1, RPS15A,
ARL6IP1, ENSG00000260342, CCP110, REXO5, ERI2, UQCRC2, AC092119.2, POLR3E, UBFD1, EARS2, NDUFAB1, ENSG00000262587, LCMT1P1, LCMT1, LCMT1-AS1, NFATC2IP, HIRIP3, INO80E, TBX6, SRCAP, SRCAP-AS1, ENSG00000280211, CTF1, VKORC1, ENSG00000255439,
RBL2, RPGRIP1L, FTO, NUP93, NUP93-DT, DRC7, CNOT1, FBXL9P, TMEM208, TSNAXIP1, RANBP10, CENPT, THAP11, NUTF2, SMPD3, AC099521.3, ZFP90, PDF, TERF2, CYB5B, FCSK, PSMD7, PSMD7-DT, ZFP1, LOC112268165,
HSBP1, CDH13-AS2, ENSG00000288849, BANP, RPL13, ENSG00000200084, CDK10, LINC02166, CRK, INPP5K, PITPNA-AS1, MED11, PSMB6, ENSG00000227495, ZNF232, ZNF232-AS1, NUP88, RPAIN, DHX33, ENSG00000262099, DERL2, MIS12, MED31, C17orf100, ENSG00000279812,
DLG4, ACADVL, PHF23, EIF5A, ZBTB4, ENSG00000181222, TP53, WRAP53, CYB5D1, NAA38, SNORD118, TRIM16, ZNF286A, ENSG00000255104, SNHG29, ENSG00000277108, ZNF624, AC098850.2, LLGL1, SPECC1, SPECC1-DT, KSR1, TNFAIP1, IFT20, POLDIP2,
VMA12, ENSG00000258924, RPL23A, SNORD42B, PHF12, AC005562.1, ENSG00000248121, ENSG00000290395, ZNF207, MIR632, PSMD11, RPL23, SNORA21, ORMDL3, LRRC3C, AC090844.2, PSMD3, MED24, CASC3, MIR6867, CDC6, ACLY, KAT2A, RAB5C, ENSG00000267261,
ENSG00000267658, CNTD1, COA3, AARSD1, BRCA1, NBR1, ENSG00000267002, ENSG00000267340, HEXIM2, ENSG00000224505, KPNB1, KPNB1-DT, SNX11, CALCOCO2, ATP5MC1, PHB1, LUC7L3, SRSF1, ENSG00000266086, ENSG00000279069, DDX5, CEP95, RPL36AP48, AC007448.3, HELZ,
ENSG00000266473, AC007448.5, NOL11, MAP2K6, AC032019.1, H3-3B, UNK, MIR4738, WBP2, FBF1, EXOC7, SNHG16, AC015802.4, BIRC5, ENSG00000267676, CANT1, RPTOR, ENSG00000289764, TEX19, TGIF1, RALBP1, VAPA, AC006238.1, ENSG00000264289, TRAPPC8,
AC009831.1, ZNF24, TPGS2, KIAA1328, CTIF, RPL17-C18orf32, RPL17, SNORD58B, TXNL1, SEC11C, PHLPP1, TPGS1, ENSG00000266933, POLRMT, MED16, RNU6-9, FAM174C, DAZAP1, REEP6, PCSK4, REXO1, TIMM13, ZNF554, NCLN, APBA3,
MRPL54, ZBTB7A, FSD1, FEM1A, AC005523.1, RPL36, HSD11B1L, MICOS13, RANBP3, RANBP3-DT, KHSRP, TRIP10, GPR108, PNPLA6, ENSG00000167774, RPS28, NDUFA7, ZNF317, TMED1, C19orf38, CCDC159, TRIR, C19orf53, AC008686.1, AKAP8,
AC005785.1, C19orf44, CALR3, MED26, ENSG00000141979, BABAM1, ENSG00000269307, MRPL34, MVB12A, AC010319.3, NIBAN3, RPL18A, GATAD2A, ENSG00000266904, ZNF56P, LINC00662, LINC02987, ZNF302, SCGB2B2, ENSG00000279329, ZNF599, LIN37, ZNF565, ZFP14, ZFP82,
ZNF566, ZNF566-AS1, AC092295.1, ZNF260, ZNF382, ZNF461, ZNF790, ZNF345, ENSG00000291239, ZNF829, ZNF568, ZNF383, ZNF875, ZNF570, ZNF569, ZNF540, ZNF571, ZNF781, ZNF607, ENSG00000267552, ZNF573, ENSG00000267422, SIPA1L3, WDR87, DPF1,
PSMC4, ZNF546, ZNF780B, ZNF780A, AC005614.1, ENSG00000269749, MAP3K10, TTC9B, AKT2, SERTAD3, SERTAD3-AS1, GSK3A, ENSG00000279539, CIC, ZNF428, ZNF283, AC006213.2, ENSG00000267191, ZNF45, ZNF221, ZNF155, ZNF230, ZNF230-DT, ZNF222, ENSG00000267022,
ENSG00000267144, ZNF284, ZNF224, ZNF225-AS1, ZNF225, ZNF234, ENSG00000289428, ZNF226, AC138470.2, ZNF233, ZNF235, ZNF180, TOMM40, ENSG00000267282, VASP, FBXO46, SYMPK, IRF2BP1, AP2S1, TMEM160, LIG1, ZSWIM9, TMEM143, GRWD1, LMTK3,
IZUMO1, LOC105372432, NUCB1-AS1, FTL, SNRNP70, PIH1D1, ALDH16A1, RPS11, SNORD35B, PTOV1, PTOV1-AS1, VRK3, ZNF473, ZNF473CR, ZNF473-AS1, ENSG00000287001, GARIN5A, EMC10, SYT3, C19orf81, CTU1, ENSG00000269388, LINC01530, ZNF613, ZNF331,
PPP1R12C, AC010327.8, DNAAF3, SYT5, ZNF628, ENSG00000269859, ZSCAN5A, ZSCAN5A-AS1, ZNF582, ZNF582-DT, ZNF583, ZNF667-AS1, ZNF667, ZNF71, ZIM2-AS1, ZNF460, ZNF460-AS1, ZNF547, TRAPPC2B, ENSG00000268133, ZNF749, ZNF530, ZNF211, ZNF552, ZNF417,
ENSG00000269476, ZNF256, ZNF606, ZNF606-AS1, ZSCAN18, LOC124904784, ZNF274, ZNF544, ENSG00000283515, ZNF8-ERVK3-1, ZNF8-DT, ZNF8, ERVK3-1, ZSCAN22, LOC105372480, ZNF497, ENSG00000252211, ENSG00000268230, ENSG00000269054, ZNF837, ZNF324, MZF1, RPL23AP79, ENSG00000290112, RDH14,
PUM2, CENPO, PTRHD1, ASXL2, KIF3C, SELENOI, ADGRF3, DPYSL5, TMEM214, GTF3C2, GTF3C2-AS2, EIF2B4, SNX17, TTC27, STRN, GALM, DYNC2LI1, LRPPRC, ENSG00000288707, CHAC2, ERLEC1, ENSG00000115239, SPTBN1, EML6, RPS27A,
CLHC1, MDH1, WDPCP, PELI1, AFTPH, ENSG00000260101, RAB1A, AAK1, CCT7, DQX1, AUP1, HTRA2, RETSAT, ELMOD3, POLR1A, PTCD3, EIF2AK3, RPIA, ZNF892, ENSG00000289370, TMEM127, CIAO1, LOC105373496, ARID5A, LMAN2L,
TXNDC9, EIF5B, RPL31, AC016738.1, TSLIG2, ENSG00000272994, ANAPC1, POLR1B, DBI, C2orf76, RNU4ATAC, ENSG00000265451, IWS1, R3HDM1, ZRANB3, UBXN4, ORC4, MBD5, FASTKD1, DYNC1I2, LNPK, NFE2L2, IFT70B, IFT70A, CWC22,
DNAJC10, CCDC150, ENSG00000282836, STRADB, TRAK2, NOP58, SMARCAL1, ENSG00000235042, AAMP, PNKD, CTDSP1, USP37, CNOT9, TTLL4, DNAJB2, GMPPA, AC053503.5, COPS7B, PDE6D, USP40, ENSG00000280744, CAPN10, CAPN10-DT, STK25, ENSG00000289555,
THAP4, ZCCHC3, CSNK2A1, NOP56, MIR1292, SPEF1, AL109837.3, RBBP9, LINC00652, LCDR, CFAP61, CRNKL1, RALGAPA2, XRN2, AL117332.1, ENSG00000230400, LOC124904963, NXT1, ENSG00000234832, NAPB, ZNF337, ENSG00000226465, TTLL9, TM9SF4, ASXL1,
CHMP4B, ZNF341-AS1, EIF2S2, AHCY, ITCH, ENSG00000289720, PIGU, TRPC4AP, LINC01260, NCOA3, STAU1, UBE2V1, LINC01524, FAM217B, PPP1R3D, YTHDF1, ARFRP1, ZGPAT, ENSG00000273154, TCEA2, ATP5PF, GABPA, USP16, AF129075.2, CCT8,
IFNAR1, ENSG00000289238, GART, SON, ENSG00000237945, ATP5PO, LOC124905013, AP000317.1, DOP1B, VPS26C, AP001412.1, LCA5L, SH3BGR, UFD1, CDC45, GNB1L, RTL10, ENSG00000289960, DGCR8, MED15, UBE2L3, ENSG00000249333, SNRPD3, GUCD1, GGT1,
HSCB, CHEK2, CCDC117, ZMAT5, UQCR10, PES1, EIF3D, ADSL, ENSG00000284431, ACO2, TTLL12, SAMM50, CRBN, SETMAR, RPL32, MRPS25, HACL1, BTD, RPL15, NKIRAS1, RPSA, POMGNT2, CDC25A, ZNF589, RHOA,
TCTA, ENSG00000290318, NICN1, ENSG00000283189, MON1A, RBM5, IFRD2, TUSC2, TMEM115, RPL29, POC1A, AC097015.1, ARF4, ENSG00000272146, FHIT, KBTBD8, AC020655.1, MITF, ARL6, CLDND1, CLDND1-AS1, TBC1D23, AC129803.1, RPL24, ENSG00000244119,
GTPBP8, AC074044.1, QTRT2, CCDC191, TIMMDC1, ENSG00000272662, RABL3, GTF2E1, KPNA1, LOC107984000, HACD2, ENSG00000239523, ZNF148, ENSG00000289324, SEC61A1, CNBP, LOC105374101, ASTE1, NEK11, MRPS22, IFT80, SMC4, PDCD10, SERPINI1, PRKCI,
FXR1, KLHL24, AC131235.3, ABCF3, PSMD2, FAM131A, PAK2, DRC9, RPL35A, MAEA, TACC3, TMEM129, LETM1, FAM193A, NOP14, GRK4, ABLIM2, ENSG00000290015, LCORL, TMEM33, ENSG00000249771, NFXL1, SRD5A3-AS1, POLR2B, KLHL8,
NUDT9, EIF4E, AC019131.1, BDH2, METTL14-DT, GAB1, GATB, TRIM2, ETFDH, C4orf46, CBR4, ENSG00000251445, SAP30, SAP30-DT, ENSG00000271538, SKP2, LMBRD2, EGFLAM-AS1, TTC33, MTREX, DHX29, SLC38A9, SETD9, AC008937.1, DIMT1,
TRIM23, TRAPPC13, SHLD3, CENPH, ENSG00000280187, CERT1, POLK, ARSB, COX7C, CETN3, CETN3-AS1, ENSG00000224032, SNORA13, HSD17B4, RAD50, SEPTIN8, BRD8, KIF20A, ENSG00000120709, CDC25C, MATR3, PAIP2, DNAJC18, IK, NDUFA2,
MIR3655, TCERG1, CSNK1A1, HMGXB3, TIGD6, CLINT1, TTC1, Y_RNA, PWWP2A, FBXW11, ENSG00000288799, STK10, BOD1, KIAA1191, NOP16, HIGD2A, DDX41, TMED9, ZNF354A, ZNF879, ZNF354C, RUFY1, RPP40, LYRM4-AS1, SMIM13,
JARID2, ENSG00000271888, NUP153, ENSG00000272269, ZNF184, AL021918.5, KCTD20, PXT1, MOCS1, TUBBP9, UBR2, RPL7L1, TTBK1, TJAP1, MAD2L1BP, GTPBP2, MCM3, GSTA4, RN7SK, FBXO9, LOC128031835, KIAA1586, ZNF451, IRAK1BP1, DOP1A,
CEP162, SNX14, LYRM2, HACE1, ENSG00000271099, AFG1L, WASF1, CDC40, CDK19, ZUP1, ENSG00000223586, HBS1L, LOC124901405, BCLAF1, LOC124901408, CCDC28A, CCDC28A-AS1, SF3B5, STXBP5-AS1, AL031056.1, PCMT1, WTAP, MRPL18, TCP1, PACRG,
PRKN, RBAK, RBAK-RBAKDN, ENSG00000235944, ENSG00000291099, DAGLB, KDELR2, ZNF12, PLEKHA8, VPS41, CRCP, ENSG00000290090, POM121, AC211476.2, GTF2I, PMS2P3, YWHAG, CCDC146, ENSG00000214439, ENSG00000291121, CLDN12, ENSG00000273299, VPS50, BET1, SEM1,
ATP5MF, ATP5MF-PTCD1, TAF6, CNPY4, ZCWPW1, MEPCE, SRRT, FIS1, PRKRIP1, ENSG00000290830, ALKBH4, LRWD1, MIR5090, FAM185A, AC105052.5, CTB-30L5.1, DOCK4, ZNF277, IFRD1, LOC128031837, ENSG00000288640, ATP6V1F, FLNC-AS1, UBE2H, ENSG00000244036,
CHCHD3, RNU6-92P, EXOC4, LRGUK, SLC35B4, AGBL3, NUP205, SLC37A3, NDUFB2, NDUFB2-AS1, RNY4, RNY3, RNY1, GHET1, ZNF786, ZNF398, ZNF425, RN7SL521P, ZNF212, ZNF767P, ZNF862, CDK5, SLC4A2, FASTK, RBM33,
RBM33-DT, AC009403.2, DYNC2I1, ENSG00000288985, PCM1, NAT1, RNU6-1276P, ESCO2, EXTL3, UBXN8, NSD3, AC087623.2, RB1CC1, ENSG00000288818, GGH, RRS1, RRS1-DT, MYBL1, RDH10, RPL7, ELOC, GDAP1, AC103952.1, SNX16, LINC02235,
UQCRB, UQCRB-AS1, RPL30, ENSG00000288752, POP1, RIDA, PABPC1, TMEM74, NUDCD1, ENY2, LINC01609, SAMD12, ENSG00000281641, DERL1, TBC1D31, C8orf76, MAF1, DGAT1, SLC33A2, CDC37L1, CDC37L1-DT, DMAC1, ZDHHC21, SNAPC3, HAUS6,
FOCAD, FOCAD-AS1, IFT74, PLAA, UBAP2, RN7SKP114, ENSG00000288949, MYORG, DNAJB5, DNAJB5-DT, FANCG, LOC101926948, CREB3, TLN1, MIR6853, TRMT10B, UBQLN1, UBQLN1-AS1, NAA35, ISCA1, AL353752.2, ZNF169, LINC02603, ENSG00000158169, ZNF510,
ZNF782, TSTD2, NCBP1, ZNF189, MRPL50, ZNF883, ENSG00000291094, ZFP37, POLE3, C9orf43, DELEC1, RC3H2, GAPVD1, TOR2A, DPM2, SLC27A4, ENSG00000204055, ABL1, LOC128092248, FAM78A, PLPP7, UCK1, MED27, MED22, RPL7A,
SNAPC4, BX255925.4, MOSPD2, FANCB, ZNF674-AS1, ZNF674, CDK16, FTSJ1, PRAF2, GPKOW, CCDC22, ENSG00000230216, ZC4H2, HDAC8, ENSG00000285547, COX7B, CHM, TCEAL1, MORF4L2, ENSG00000231154, TBC1D8B, RBM41, RNF113A, NDUFA1, C1GALT1C1,
THOC2, BCORL1, ENOX2, LINC00629, ARHGEF6, ATP11C, MTM1, ZNF185, NOC2L, C1orf159, MRPL20, MIB2, AL691432.2, TARDBP, FBXO6, CLCN6, MTHFR, RNU1-1, AL137802.2, ATP13A2, ENSG00000288636, MRTO4, EMC1, ZNF436, ZNF436-AS1,
ENSG00000232298, SRRM1, NUDC, LOC105376892, SESN2, TAF12, AL360012.1, RNU11, AC092265.1, ZMYM4, MANEAL, UTP11, MYCL-AS1, ZFP69B, ZFP69B-DT, ZNF684, ENSG00000204060, IPO13, ENSG00000288573, CCDC24, RNU5E-6P, TOE1, MUTYH, NSUN4, CMPK1,
NRDC, TCEANC2, TMEM59, MIR4781, JUN, LOC101926907, ENSG00000290013, AL136985.2, ATG4C, ANKRD13C, ANKRD13C-DT, ACADM, ENSG00000230863, DNAJB4, AC103591.3, PRKACB, SAMD13, ZNF644, TMED5, CCDC18, ABCD3, AC118469.2, EXTL2, AC104506.1, ATXN7L2,
INKA2, INKA2-AS1, SLC16A1, ENSG00000226419, RSBN1, AL137856.1, TTF2, CD101-AS1, ACP6, RNVU1-21, MIR5087, TPM3, ATP8B2, PYGO2, ENSG00000271380, SLC50A1, THBS3-AS1, MIR92B, FDPS, ASH1L, MSTO1, ASH1L-AS1, IQGAP3, NES, KCNJ10,
CREG1, SFT2D2, RABGAP1L, FAM20B, CEP350, AL353708.1, AL354953.1, SMG7, SMG7-AS1, RNF2, ASPM, DENND1B, CYB5R1, FCMR, ENSG00000236911, PACC1, ATF3, MIA3, TP53BP2, ENSG00000288999, DNAH14, CCSAP, TSNAX, TSNAX-DT, TSNAX-DISC1,
ENSG00000287856, PCNX2, ENSG00000251508, LNCATV, ZNF692, ZNF692-DT, AL357833.1, GDI2, AL596094.1, FBH1, ANKRD16, RBM17, DHTKD1, SEPHS1, ENSG00000289585, STAM, STAM-DT, ENSG00000233318, RAB18, ZNF438, AL359546.1, LOC124906892, CREM, ZNF32, ENSG00000289299,
DKK1, PRKG1-AS1, EGR2, DDX50, MIR7152, ADK, AP3M1, KAT6B, PPIF, NUTM2A-AS1, LINC00863, TM9SF3, HPS1, HPS1-AS1, ENSG00000289758, COX15, CUTC, ENSG00000285932, NDUFB8, ENSG00000255339, OGA, KCNIP2-AS1, GBF1, ACTR1A, PCGF6,
PDCD11, ATP5MK, SLK, ENSG00000289744, LOC102724351, SHOC2, BBIP1, GRK5, WDR11, WDR11-DT, PSTK, AL157832.1, C10orf143, ENSG00000289568, POLR2L, TSPAN4, CHID1, TSSC4, TRIM68, FHIP1B, CNGA4, MRPL17, IPO7, CTR9, SERGEF,
ELP4, IMMP1L, QSER1, C11orf91, PRDM11, AMBRA1, CLP1, TMEM109, TMEM109-DT, ASRGL1, AP003306.2, SLC3A2, SNHG1, SNORD25, SNORD27, SNORD26, ZFTA, PPP1R14B, PPP1R14B-AS1, PYGM, MAP4K2, CDC42BPG, SAC3D1, OVOL1-AS1, BANF1,
EIF1AD, KLC2, LOC124902694, SLC29A2, NUMA1, LRRC51, LRTOMT, CLPB, MRPL48, THAP12, GVQW3, PAK1, RSF1, AAMDC, INTS4, TENM4-AS1, MED17, BIRC2, ENSG00000288833, AASDHPPT, KBTBD3, PTS, HINFP, NLRX1, NECTIN1-AS1,
AP002762.2, RNU4-23P, HSPA8, AP000926.2, GRAMD1B, STT3A, ENSG00000149557, LOC101929473, ZBTB44-DT, ZBTB44, ACAD8, THYN1, B3GAT1-DT, LOC124902860, ENSG00000255966, GAPDH, CHD4, ENSG00000285238, CDCA3, USP5, PEX5, AC018653.1, NECAP1, ENSG00000279865, ETNK1,
ETNK1-DT, RASSF8, RASSF8-AS1, TM7SF3, LOC100422622, SLC38A1, CCNT1, CACNB3, TROAP, ATG101, PRR13, ENSG00000257379, TARBP2, AC023509.3, ANKRD52, STAT2, HSD17B6, PRIM1, MBD6, AVIL, ENSG00000280181, MSRB3, ENSG00000258048, PPP1R12A, PPP1R12A-AS1,
UBE2N, PLXNC1, AC073655.3, USP44, ENSG00000289557, TMEM263, TMEM263-DT, ALKBH2, TCHP, ATP2A2, ENSG00000289311, GPN3, FAM216A, VPS29, RAD9B, ENSG00000278993, SH2B3, HECTD4, RPL6, OAS2, SPRING1, RNFT2, COQ5, SETD1B, LINC01089,
CLIP1, RSRC2, KNTC1, ABCB9, OGFOD2, ENSG00000256028, DDX55, CCDC92, ZNF664, ENSG00000274874, LINC02359, LINC02418, ENSG00000279388, IFT88, LOC105370103, XPO4, USP12, ENSG00000230641, UBE2L5, N4BP2L1, SUGT1P3, LINC00563, INTS6-AS1, INTS6, WDFY2,
SUGT1, SUGT1-DT, PCDH9, MIR17HG, DOCK9, TM9SF2, ENSG00000203441, DCUN1D2, SLC9D1, CHAMP1, ZFHX2, NRL, PCK2, GMPR2, NEDD8, NEDD8-MDP1, SCFD1, AP4S1, STRN3, NUBPL, ENSG00000257155, CFL2, SLC25A21, SLC25A21-AS1, KLHL28,
TOGARAM1, PRPF39, PRPF39-DT, DAAM1, LRRC9, AL133299.1, AKAP5, RPL24P3, MIR4505, ACYP1, ENSG00000270343, ENSG00000258666, AL118558.3, ENSG00000289482, CINP, TECPR2, TRMT61A, ENSG00000260285, EMC7, PGBD4, SLC12A6, CDIN1, RPAP1, PLA2G4D, MFAP1,
EIF3J, EIF3J-DT, AC051619.7, AP4E1, ENSG00000273674, LYSMD2, TMOD2, AC026770.1, MYO5A, DNAAF4, DNAAF4-CCPG1, ZNF280D, SLC24A1, INTS14, SMAD3-AS1, RPLP1, CSK, TSPAN3, TBC1D2B, SH2D7, MORF4L1, BTBD1, MIR4515, KLHL25, FANCI,
FURIN, TM2D3, ENSG00000289028, RAB40C, MRPS34, NME3, EME2, GFER, NTHL1, TSC2, ELOB, AC092117.1, ZG16B, LOC101929566, ZNF213-AS1, ZNF213, AC025283.2, LINC01569, CDIP1, SMG1, ENSG00000260352, SMG1P3, ENSG00000291073, SMG1P1, RRN3P3,
ENSG00000291060, PLK1, ZKSCAN2, ZKSCAN2-DT, ENSG00000261045, IL21R, ATP2A1, ATP2A1-AS1, QPRT, ALDOA, AC093512.1, YPEL3, TBC1D10B, PRR14, BCL7C, MIR762, FBXL19, FBXL19-AS1, ZNF843, ARMC5, AC026471.1, CHD9, AC018552.2, CMTM3, ENSG00000280334,
NOL3, CTCF, LOC100505942, ST3GAL2, ZFHX3, CFDP1, AC009163.7, MBTPS1, ENSG00000260018, MTHFSD, FLJ30679, LINC02181, SLC7A5, CDT1, DBNDD1, DRC4, VPS53, GEMIN4, DBIL5P, RNF167, SLC25A11, RABEP1, CHRNB1, PFAS, PIK3R6,
GAS7, AC005323.2, MYHAS, ARHGAP44, ARHGAP44-AS1, CENPV, PEMT, AC020558.1, FOXO3B, ZNF286B, TRIM16L, PRPSAP2, ENSG00000289213, USP22, PYY2, FAM222B, ERAL1, PIPOX, ENSG00000263709, GOSR1, ENSG00000290928, ENSG00000264538, SUZ12, AC022916.4, CDK12,
KLHL11, NBR2, TMUB2, ASB16-AS1, ATXN7L3, ATXN7L3-AS1, NMT1, DCAKD, EFCAB13, ENSG00000263293, ENSG00000228782, ENSG00000291120, ENSG00000289599, PRAC1, PRAC2, ENSG00000273750, FAM117A, KAT7, MBTD1, UTP18, COX11, STXBP4, MMD, DYNLL2, DYNLL2-DT,
SUPT4H1, DHX40, RNFT1, RNFT1-DT, ACE, ICAM2, POLG2, SMURF2, TTYH2, MGC16275, SLC25A19, AC011933.4, MFSD11, SRSF2, SEPTIN9, LINC01987, ENSG00000267432, LRRC45, CENPX, NDUFV2, ENSG00000265257, ENSG00000288939, AC017100.1, RNF125, ENSG00000263917,
AC011815.2, RMP24, ENSG00000278986, ATP5F1A, HAUS1, DYM, POLI, ENSG00000277324, TIMM21, FBXO15, C18orf63, ENSG00000279433, ENSG00000286186, MADCAM1, CDC34, TMEM259, RNU6-2, ARHGAP45, ATP5F1D, MBD3, ADAT3, SCAMP4, MKNK2, LMNB2, LINC01775,
THOP1, SIRT6, ANKRD24, DPP9, DUS3L, GTF2F1, ENSG00000214347, MIR6790, PPAN, PPAN-P2RY11, ICAM1, ICAM5, ICAM4-AS1, RAVER1, AC114271.1, QTRT1, SWSAP1, AC024575.1, ZNF563, AC018761.2, YJU2B, PRKACA, PKN1, BRD4, LOC124904643,
MPV17L2, FKBP8, TMEM59L, KLHL26, TMEM161A, SUGP1, MAU2, ZNF730, AC074135.1, ZNF181, AC020910.5, ZNF30, ENSG00000270876, KMT2B, PROSER3, TBCB, POLR2I, ENSG00000279504, ZNF146, ZNF529, ZNF529-AS1, ZNF850, ZNF850-DT, ZNF585A, ZNF527,
SPINT2, YIF1B, PAF1, MED29, SUPT5H, COQ8B, SNRPA, HNRNPUL1, ZNF574, ZNF223, ZNF227, ENSG00000267173, ZNF285, ENSG00000267188, ZNF229, TRAPPC6A, BLOC1S3, PPP1R13L, ERCC1, STRN4, FKRP, SLC1A5, BICRA, AC010519.1, BICRA-AS2,
HSD17B14, NUCB1, PRR12, SCAF1, BCL2L12, IRF3, PRMT1, MED25, NR1H2, ENSG00000268957, CACNG7, PPP6R1, FIZ1, ZNF444, ZNF471, ZNF470, ZNF470-DT, ZNF835, ZNF304, AC005261.2, ZNF548, ENSG00000269533, ZNF549, ZNF416, ZNF776,
ZNF586, ZNF587B, ZNF587, ZNF418, ZNF584, ENSG00000232098, ZNF324B, ENSG00000236790, IAH1, ADAM17, ENSG00000271855, ROCK2, SMC6, GEN1, DNMT3A, MPV17, EHD3, SLC30A6, SLC30A6-DT, PRKD3, PRKD3-DT, SRSF7, GEMIN6, AC093833.1, AC009236.2,
FANCL, AC007250.1, BCL11A, PAPOLG, REL, REL-DT, LINC00309, C2orf42, SFXN5, ALMS1, ENSG00000285068, SUCLG1, ENSG00000289076, SH2D6, AC062037.3, ZNF514, ZNF2, ENSG00000289685, NCAPH, AC012360.2, INSIG2, AMMECR1L, AC012306.2, RAB3GAP1, EPC2,
FMNL2, SCN2A, AGPS, AGPS-DT, PRKRA, PJVK, ZC3H15, LOC124900524, SF3B1, CASP8, CYP20A1, ENSG00000289294, AC010731.2, FASTKD2, MDH1B, RPE, AC108066.1, ATIC, AP1S3, IRS1, AC010735.2, ARMC9, AC114812.2, LINC02610, AC012485.1,
IFT54, PPP1R7, PASK, RBCK1, TBC1D20, SNPH, SDCBP2, SDCBP2-AS1, SNRPB, ZNF343, ENSG00000256566, PANK2, CRLS1, MCM8-AS1, ESF1, NDUFAF5, RRBP1, ZNF133, NAA20, LINC00237, LINC01721, BCL2L1, PDRG1, POFUT1, PLAGL2,
NOL4L-DT, EDEM2, MMP24OS, TTI1, L3MBTL1, ENSG00000229900, WFDC6, ENSG00000291238, PCIF1, AL162458.1, NCOA5, ZNF334, B4GALT5, RN7SL636P, ADNP, RTF2, RBM38, NKAIN4, ARFGAP1, RTEL1-TNFRSF6B, RTEL1, ZBTB46, UCKL1, HSPA13, SCAF4,
MIS18A, CFAP298, CFAP298-TCP10L, ENSG00000159216, CBR3, CBR3-AS1, MORC3, AP000692.2, HMGN1, PRDM15, LINC01671, RNU6-859P, DIP2A, ENSG00000289421, HDHD5, HDHD5-AS1, BID, LZTR1, AC002470.1, PPIL2, ASPHD2, AC004882.3, ENSG00000213888, APOL2, KCTD17,
ANKRD54, EIF3L, ENSG00000228620, ENSG00000286144, MGAT3, TOB2, ENSG00000289841, CENPM, RRP7A, RRP7BP, LOC124905134, Z82249.1, NHIP, TRABD, TRABD-AS1, SCO2, ITPR1, ITPR1-DT, ATG7, CHCHD4, TMEM43, NR1D2, CMC1, AZI2, ZCWPW2,
ENSG00000283563, UBP1, ARPP21, EIF1B, ENTPD3-AS1, ZNF852, LZTFL1, CCDC12, SETD2, ENSG00000227398, PTPN23, PTPN23-DT, SHISA5, WDR6, RBM6, RBM5-AS1, NPRL2, CYB561D2, ENSG00000272104, DCAF1, ABHD14B, ENSG00000272762, DUSP7, WDR82, ENSG00000240097,
UBA3, CGGBP1, C3orf38, TOMM70, LNP1, CEP97, HHLA2, PLCXD2, RMP64, NEPRO-AS1, POLQ, UMPS, ENSG00000288713, FAM86JP, LINC02614, AC092903.2, CHCHD6, TPRA1, RPL32P3, TMCC1, TMCC1-DT, SRPRB, AC080128.2, CEP63, ENSG00000288700,
PIK3CB, RNA5SP144, TSC22D2, MBNL1, MBNL1-AS1, LOC100287290, ACTRT3, AC078802.1, MYNN, RPL22L1, GNB4, RPL29P34, PEX5L, AC012081.1, AP2M1, EIF4G1, RFC4, RNF168, ENSG00000232065, SLBP, HTT, HTT-AS, LRPAP1, ENSG00000288588, TBC1D14,
AC097382.3, DHX15, CCDC149, ENSG00000249745, UBA6, UBA6-DT, RASSF6, SEC31A, LIN54, SLC9B1, ALPK1, NDNF, NOCT, NDUFC1, NAA15, ARHGAP10, NEK1, HMGB2, ENSG00000288728, CYP4V2, FLJ38576, SDHA, CCDC127, ENSG00000286001, NENFP3,
ZFR, DNAJC21, RIMOC1, ANKRD55-AS1, MAST4, ENSG00000229666, PIK3R1, NSA2, GFM2, IQGAP2, IQGAP2-AS1, MSH3, DHFR, ARB2A, ARB2A-DT, PJA2, APC, REEP5, DCP2, AC010267.1, ENSG00000249494, DMXL1, AC113398.2, SLC22A4, C5orf24,
MACROH2A1, AC026691.1, KLHL3, KDM3B, LARS1, RBM22, LARP1, ENSG00000253261, LSM11, HMMR, NUDCD2, C5orf58, LCP2, ARL10, TSPAN17, LMAN2, DBN1, ZFP2, CANX, MGAT1, ENSG00000280161, LINC01011, AL138831.2, ENSG00000288904, SNRNP48,
ENSG00000276019, ENSG00000145979, ENSG00000289257, H2BC6, ENSG00000283064, ZNF165, AL121944.1, SNRPC, BTBD9-AS1, TFEB, MED20, ENSG00000288721, PTK7, HSP90AB1, SUPT3H, LOC100505985, PTP4A1, AL135905.1, LOC128125822, EEF1A1, SH3BGRL2, SLC35A1, ORC3, RARS2, AKIRIN2,
RNGTT, ENSG00000280277, ENSG00000289931, ASCC3, ENSG00000260000, AMD1, KPNA5, GOPC, NUS1, ENSG00000289372, ECHDC1, AL583803.1, CITED2, AL355337.1, LATS1, LOC645967, TFB1M, AL117344.2, RAMACL, CARD11, ZNF890P, INTS15, LOC124901582, ENSG00000290835, C1GALT1,
NFE2L3, MINDY4, LSM5, KBTBD2, STARD3NL, CCM2, CCT6A, PSPH, LOC101928401, LINC02848, AC092634.4, ENSG00000227910, ENSG00000287588, GUSB, GTF2IP4, SPDYE10, CASTOR2, POM121C, ENSG00000242073, ENSG00000228829, ENSG00000290730, PTPN12, FAM133B, PTCD1, CPSF4,
CYP3A5, TRIM4, MIR93, MIR106B, LAMTOR4, ENSG00000288976, BCAP29, AC004839.2, CBLL1, CBLL1-AS1, SMIM30, ENSG00000289630, GARIN1B, TNPO3, TPI1P2, TSPAN33, CPA4, CNOT4, MTPN, RAB19, ENSG00000286171, AC073140.2, ZNF282, ZNF777, ZNF746,
KRABD3, NOS3, ABCB8, TMUB1, EN2, EN2-DT, REEP4, EXTL3-AS1, GTF2E2, SMIM19, MCM4, PRKDC, AC013701.2, ZFHX4, TMEM67, NDUFAF6, CCNE2, AZIN1, ENSG00000253320, ENSG00000289653, SLC25A32, DCAF13, ENSG00000289338, THEM6, LNCOC1,
AC108002.1, RHPN1, RHPN1-AS1, GFUS, PLEC, CYC1, HGH1, ADCK5, TONSL, ZNF16, VLDLR, VLDLR-AS1, JAK2, ERMP1, PLIN2, KLHL9, RIGI, APTX, DNAJA1, UBAP1, SIGMAR1, STOML2, ATOSB, TMEM8B, HINT2,
ZNF658, CFAP95, CFAP95-DT, TLE4, AGTPBP1, ENSG00000229530, CARD19, ERP44, INVS, RAD23B, INIP, FKBP15, SLC31A1, PRPF4, CDC26, DENND1A, NR6A1, PPP6C, ENSG00000287782, ENSG00000229582, ZNF79, PTGES2, PTGES2-DT, CIZ1, DNM1,
GOLGA2, SWI5, CACFD1, UBAC1, DNLZ, TPRN, TUBB4B, ENSG00000237836, ZFX, ZFX-AS1, KRABD4, USP11, SUV39H1, OTUD5, ENSG00000288908, PHF8, USP51, ENSG00000288739, FAAH2, YIPF6, ENSG00000289038, FOXO4, ZMYM3, NONO, RLIM,
UPRT, ABCB7, TCEAL8, SLC25A53, RTL9, DOCK11, CUL4B, MCTS1, SMARCA1, ENSG00000235189, ZNF280C, MOSPD1, ZNF449, ZNF75D, MMGT1, SLC9A6, EOLA1, ENSG00000241489, EOLA1-DT, EOLA2, EOLA2-DT, MTMR1, CD99L2, HCFC1, LINC01409,
ENSG00000291215, SAMD11, KLHL17, PLEKHN1, ISG15, HES4, AGRN, LOC100288175, RNF223, TNFRSF18, DVL1, CCNL2, MRPL20-AS1, SSU72, SSU72-AS1, GNB1, GNB1-DT, TMEM52, FAAP20, AL590822.1, SKI, ENSG00000269896, PEX10, TTC34, AL592464.1,
PRDM16-DT, MIR4251, MEGF6, TPRG1L, AL513320.1, WRAP73, SMIM1, C1orf174, LINC01134, Z98259.1, Z98259.3, KCNAB2, NPHP4, CHD5, RPL22, RNF207, ENSG00000226944, ICMT, ICMT-DT, ACOT7, AL031848.2, HES2, ESPN, PLEKHG5, NOL9,
TAS1R1, ZBTB48, THAP3, CAMTA1, ENSG00000237436, CAMTA1-AS3, VAMP3, ENSG00000270330, ERRFI1, ENSG00000238290, ENSG00000227634, RERE, ENSG00000289914, MIR34AHG, LNCTAM34A, H6PD, SPSB1, SLC25A33, TMEM201, PIK3CD-AS2, CLSTN1, CTNNBIP1, TMEM274P, RBP7, PGAM1P11,
PGD, CENPS, CENPS-CORT, AL139424.1, CASZ1, MASP2, SRM, EXOSC10, ENSG00000230337, UBIAD1, DISP3, FBXO2, FBXO44, MAD2L2, DRAXIN, AGTRAP, C1orf167, KIAA2013, MFN2, AL096840.2, DHRS3, AC254633.1, ENSG00000288927, PRDM2, ENSG00000289380,
KAZN, TMEM51, TMEM51-AS1, CASP9, AGMAT, ENSG00000224321, ZBTB17, ENSG00000227959, AL109627.1, NECAP2, CROCCP3, NBPF1, CROCCP2, RNU1-2, MFAP2, AL049569.1, SDHB, PADI2, RCC2-AS1, ARHGEF10L, AL357509.1, LINC01654, ALDH4A1, UBR4, EMC1-AS1,
CAPZB, MICOS10, ENSG00000158747, TMCO4, OTUD3, PLA2G2E, LINC01757, LOC124903871, CAMK2N1, ENSG00000289402, DDOST, KIF17, SH2D5, AL663074.1, ECE1, NBPF3, LINC02596, LDLRAD2, ENSG00000283234, LINC00339, LINC01635, ENSG00000289694, CDC42, WNT4, ENSG00000285873,
ZBTB40, C1QC, C1QB, AL512444.1, KDM1A, TEX46, ENSG00000229010, LUZP1, ENSG00000289014, HTR1D, HNRNPR, ASAP3, E2F2, ID3, LOC107984928, RPL11, ELOA, LYPLA2, IFNLR1, STPG1, NIPAL3, RCAN3, NCMAP, ENSG00000264443, MIR4425,
SYF2, AL031432.4, TMEM50A, LDLRAP1, MAN1C1, SELENON, MTFR1L, AL020996.1, AL020996.3, AL391650.2, CATSPER4, UBXN11, CRYBG2, HMGN2, ENSG00000289452, ARID1A, PIGV, ZDHHC18, SFN, SYTL1, MAP3K6, GPR3, WASF2, AHDC1, AL445490.1
